microRNA set: mitochondrial respiratory chain complex IV (GO:0005751)
Species: Mus musculus
Database: miEAA, GO Annotations indirect mature

microRNAs (12):
- mmu-miR-101a-3p
- mmu-miR-15a-5p
- mmu-miR-199a-3p
- mmu-miR-19b-3p
- mmu-miR-26a-5p
- mmu-miR-26b-5p
- mmu-miR-301b-3p
- mmu-miR-30e-5p
- mmu-miR-423-3p
- mmu-miR-541-5p
- mmu-miR-7b-5p
- mmu-miR-9-5p
